Organism: Homo sapiens
Source: miEAA, miRTarBase mature

microRNAs (3):
- hsa-miR-214-3p
- hsa-miR-330-3p
- hsa-miR-335-5p

microRNA set: MAP2K5
